Gene list: Motor Cortex-subclass-Endothelial Cell
Species: Homo sapiens
Database: Enrichr library Azimuth 2023
Set type: marker genes of a cell type
Resource: https://azimuth.hubmapconsortium.org/

Genes (9):
HLA.E, ADGRL4, FLI1, CLDN5, IFI27, ABCG2, LEF1, EMCN, CLEC3B
